Set: PMC6048166-41467 2018 4572 MOESM7 ESM.xlsx-up In DOX Terms With Genes-Unnamed 6
Species: Homo sapiens
Database: Enrichr library Rummagene signatures
Study: PMC6048166
Set type: gene sets mined from supplementary tables of open-access papers
Resource: https://rummagene.com/

Labelled up (827):
AADAC, ABCG1, ACAP2, ACBD3, ACER3, ACOXL, ACVR1, ADAM12, ADAM19, ADAM8, ADAMTS6, AEN, AFDN, AFF4, AGFG1, AGO2, AHCTF1, AIFM2, AIG1, AKAP12, AKT3, ALG13, ALOXE3, ALS2, AMIGO2,
AMPD3, ANGPTL4, ANKHD1, ANKHD1-EIF4EBP3, ANKRD11, ANO1, ANTXR2, ANXA10, ANXA2, ANXA2P2, ANXA3, AP1AR, AP1S2, AP3D1, APBB2, APOBEC3B, APOBEC3D, APOBEC3F, APOBEC3G, APOBEC3H, ARAF, AREG, ARG2, ARHGAP18, ARHGAP21,
ARHGAP24, ARHGAP25, ARHGAP26, ARHGAP27, ARHGEF2, ARL5B, ARMC8, ARPC5L, ARSJ, ASAH2, ASB1, ASNS, ASPH, ATOSB, ATP11A, ATP11B, ATP13A3, AVL9, B3GALNT1, B3GNT2, B4GALT6, BACH1, BCAN, BCAP29, BCAR3,
BCL10, BCL2A1, BCL2L1, BHLHE40, BICD1, BIK, BIRC3, BIRC8, BLZF1, BMAL2, BMP2, BMP2K, BMP6, BOD1L1, BPGM, BTBD7, BTG1, C1GALT1, CA13, CAPRIN2, CARS1, CASP4, CASP5, CBL, CCDC50,
CCDC59, CCDC69, CCDC93, CCL20, CCN1, CCN2, CCNA1, CCNG2, CCNYL1, CCNYL2, CCNYL3, CCSER2, CD274, CD44, CD55, CD59, CDA, CDC23, CDC27, CDC42BPA, CDC42EP2, CDCP1, CDH11, CDK17, CDKN2A,
CDKN2B, CDYL, CEACAM1, CEACAM5, CEACAM6, CEACAM7, CEBPG, CEMIP, CEP170, CFLAR, CGGBP1, CHAC1, CHD2, CHIC2, CITED4, CLDN12, CLIC4, CLIP4, CLMP, CMTR2, CNIH3, CNST, COL11A1, COL13A1, COL22A1,
COL6A3, COQ10B, CPEB2, CPEB4, CPM, CRCT1, CREB3L2, CREB5, CSF2, CSF3, CSGALNACT2, CSNK1E, CSRNP1, CSRP1, CTH, CUL1, CXCL1, CXCL2, CXCL3, CYB5R2, CYTH2, DAB2, DAP, DAPP1, DCBLD2,
DDIT3, DDX10, DDX59, DESI2, DHRS9, DKK1, DLC1, DLGAP4, DMTF1, DNAJB11, DNAJB9, DNAJC10, DNAJC3, DNAJC6, DNMBP, DOCK1, DOCK4, DOCK5, DOK7, DSCAM, DUSP1, DUSP3, DUSP4, DUSP5, DUSP6,
DVL1, DVL1P1, DYNC1H1, E2F7, EDEM1, EGR1, EGR3, EHD1, EHD4, EIF2AK4, EIF2B2, EIF5, EIF5A2, ELK3, ELL2, ELOVL7, EMP1, ENC1, EPB41L5, EPHA2, EPN2, EPRS1, EREG, ERO1A, ERO1B,
ERRFI1, ESCO1, ETS1, ETV5, EXOSC4, FAM107B, FAM110C, FAM114A1, FAM20C, FAM76B, FBLIM1, FBXO28, FERMT1, FERMT2, FGD6, FICD, FKBP1A, FKBP1C, FLNB, FMNL2, FN1, FNDC3B, FOLR2, FOLR3, FOS,
FOSL1, FOXA2, FOXC2, FOXD1, FOXL1, FOXP1, FOXQ1, FRMD4A, FRMD4B, FRY, FSIP1, FST, FUT1, FZD8, G0S2, GABBR2, GABPB1, GAN, GARRE1, GCH1, GDF15, GEM, GFPT1, GFPT2, GJB3,
GJB5, GLRX, GLS, GMFB, GNA15, GNE, GOLGA3, GOLT1B, GPCPD1, GPT2, GRB10, GRPEL2, GSAP, GTPBP10, GTPBP2, HBEGF, HDAC9, HECW2, HEMK2, HERPUD1, HEY1, HIBADH, HIC1, HINT3, HK2,
HMGA2, HMGCS1, HNRNPDL, HOMER1, HOXB2, HOXB9, HPCAL1, HPSE, HS3ST1, HS3ST2, HSD11B1, HSD17B2, HSP90B1, HSP90B2P, HSPA13, HSPA5, HSPA9, IBTK, ICAM1, ID1, IER2, IER3, IFFO1, IFRD1, IGF2R,
IL11, IL13RA2, IL18R1, IL1A, IL1B, IL1R2, IL1RAP, IL1RAPL1, IL21R, IL23A, IL24, IL33R, IL6ST, IL7R, IMPA1, INF2, INHBA, INO80D, INPP1, INPP4B, INPP5A, INSC, IRAK2, IRF2BP2, IRS2,
ISG20, ISL2, ITCH, ITGA2, ITGA5, ITGA6, ITGB1, ITPRID2, ITPRIP, ITPRIPL2, ITSN2, JAG1, JMJD1C, JUN, KBTBD2, KCNG1, KCNK1, KCNN4, KCTD12, KDM7A, KIF3C, KLF12, KLF13, KLF5, KLF6,
KLHDC10, KLHL21, KLHL42, KRT33A, KRT6A, KRT6B, KRT6C, L1CAM, LACTB, LAMA3, LAMB3, LAMC2, LARP1B, LARP6, LCK, LCP1, LDLR, LETM2, LGALS8, LHFPL2, LIF, LIPG, LMO4, LMO7, LONRF1,
LPAR1, LPGAT1, LPIN1, LPIN2, LRATD2, LRP12, LRP8, LRRC8A, LRRC8C, LRRFIP1, LTN1, LUZP1, LY96, LYAR, MACF1, MAFF, MAFK, MANF, MANSC1, MAOA, MAP1B, MAP2K1, MAP3K9, MAP4K4, MAP9,
MARK3, MBD1, MBOAT2, MBP, MCFD2, MCL1, MCPH1, MED24, MED8, METRNL, MFSD2A, MGLL, MICAL2, MICU3, MIDN, MINDY2, MINDY3, MLX, MMP1, MMP10, MMP13, MMP14, MMP3, MPHOSPH8, MPP4,
MPRIP, MREG, MSANTD3-TMEFF1, MSX1, MXD1, MYADM, MYO10, N4BP2, NABP1, NAGS, NAPG, NAV3, NCEH1, NCF2, NDE1, NDEL1, NET1, NFAT5, NFIL3, NFKBIZ, NIN, NLK, NLRP1, NLRP3, NOL9,
NOSTRIN, NPAS2, NPC1, NR3C2, NRG1, NT5E, NUP58, ODC1, OSBP2, OSBPL6, OSBPL8, OSGIN2, OSMR, OSTM1, PACC1, PAG1, PANK2, PAPPA2, PAPSS2, PARD6B, PCK2, PDE2A, PDE4D, PDK1, PDLIM2,
PDLIM5, PEAR1, PGF, PGM3, PHC2, PHC3, PHLDA1, PHLDA2, PIK3CD, PIM1, PIP4P2, PITPNC1, PKP1, PLAA, PLAT, PLAU, PLAUR, PLCB4, PLD5, PLEK2, PLEKHM1, PLK3, PLOD2, PLXNA2, PMAIP1,
PNPLA8, PODXL, POLM, POLR3D, POMP, POU2F2, PPARA, PPARD, PPFIA1, PPFIBP1, PPM1A, PPP1R15A, PPP1R2, PPP1R2B, PPP1R2P1, PPP3CC, PPP3R1, PPP4R4, PRDM1, PRELID3A, PRELID3B, PRSS1, PRSS2, PRSS3, PRSS3P2,
PSAT1, PSG1, PSG3, PSG4, PSG6, PSG7, PSG8, PSG9, PSME4, PTAFR, PTGER4, PTGES, PTGS2, PTHLH, PTPN1, PTPN12, PTX3, PVR, PYGB, PYROXD1, QKI, QSOX1, RAB11FIP1, RAB12, RAB22A,
RAB39B, RAB3B, RABGGTB, RAC2, RALA, RAP2B, RAPGEF3, RAPH1, RASA2, RASA3, RASAL2, RASSF3, RASSF8, RBCK1, RBM33, RBMS1, RBMS2, RFFL, RGS10, RGS17, RGS2, RIGI, RIOK3, RLIM, RNASEH1,
RNF125, RNF14, RNF19B, RNF217, RNF6, RNMT, ROBO4, RPGR, RPS6KA3, RRAS2, RTCA, RTN2, RTTN, S100A6, SACK1A, SAMD4A, SAMD8, SAR1A, SASH1, SAT1, SCEL, SCG5, SDCBP2, SDF2L1, SDR16C5,
SEC14L1, SEC23B, SEC24A, SEC24D, SEL1L, SELENOI, SELENOS, SEMA3A, SEMA4B, SEMA7A, SENP5, SERPINB1, SERPINB2, SERPINB8, SERPIND1, SESN2, SGK1, SGMS2, SGPL1, SGTB, SH2B3, SH2D2A, SH3KBP1, SH3RF3, SH3TC2,
SINHCAF, SKIL, SLC13A3, SLC16A4, SLC20A1, SLC22A15, SLC25A32, SLC25A33, SLC25A37, SLC2A14, SLC2A3, SLC33A1, SLC35G2, SLC38A1, SLC4A7, SLC67A2, SLC6A15, SLC7A1, SLC7A11, SLCO4A1, SLFN5, SLIT2, SLMAP, SMAGP, SMARCA2,
SMOX, SMURF2, SNRK, SNX10, SNX16, SNX9, SOCS1, SOS2, SOX9, SPAG1, SPAG9, SPATS2, SPDEF, SPHK1, SPIRE1, SPOPL, SPRED1, SPRY2, SPRY4, SPSB1, SPTBN1, SPTLC1, SPTLC2, SREK1IP1, SSH1,
SSR3, ST3GAL1, ST3GAL6, STAMBPL1, STARD4, STC2, STEAP1, STEAP1B, STK17B, STRN, STX1A, STYK1, SYNJ2, SYT1, TACC1, TAF13, TAF1A, TAF5L, TAGLN, TAGLN3, TBC1D20, TBL1X, TBL1Y, TBX3, TFB1M,
TFPI, TFPI2, TGDS, TGFA, TGM2, THBD, THRAP3, THSD4, TIAM2, TIMP1, TLR4, TM4SF1, TMC7, TMCC3, TMED5, TMED7, TMED7-TICAM2, TMEFF1, TMEM125, TMEM154, TMEM170A, TMEM182, TMEM200A, TMEM33, TMEM39A,
TMEM87B, TMOD3, TNFAIP3, TNFRSF10A, TNFRSF10B, TNFRSF10C, TNFRSF10D, TNFRSF12A, TNFRSF19, TNFSF15, TOM1L1, TOP1, TOX2, TPBG, TPM4, TPTEP2-CSNK1E, TRIB1, TRIB3, TRIM36, TRIM8, TRIOBP, TRMT11, TSPAN5, TTBK2, TUBE1,
TWIST2, UAP1, UBALD2, UBE2J1, UBE2W, UBXN7, UGGT2, UHMK1, ULBP1, ULBP2, ULBP3, UPP1, USP12, USP25, USP32, USP36, USP53, USP6, UVRAG, VARS2, VEGFA, VEGFC, VEPH1, VEZT, VIM,
VLDLR, VNN1, VPS37A, VRK2, WARS1, WASL, WDFY3, WDR35, WIPI1, WWC2, WWTR1, XBP1, XDH, XIAP, YIPF6, YRDC, ZBTB38, ZC3H6, ZDHHC21, ZFAND1, ZFAND2A, ZFP36L1, ZNF280D, ZNF598, ZNF697,
ZNF710, ZSWIM6
